CGGBP1
Homo sapiens, miEAA, miRTarBase mature

microRNAs (15):
hsa-miR-520f-5p, hsa-miR-4469, hsa-miR-7113-3p, hsa-miR-4661-3p, hsa-miR-96-5p, hsa-miR-4509, hsa-miR-3667-3p, hsa-miR-4287, hsa-miR-6867-3p, hsa-miR-186-5p, hsa-miR-4709-3p, hsa-miR-4744, hsa-miR-4685-3p, hsa-miR-5088-3p, hsa-miR-3133
